programmed cell death involved in cell development (GO:0010623)
Mus musculus, miEAA, GO Annotations indirect mature

microRNAs (7):
- mmu-miR-3102-5p
- mmu-miR-466d-5p
- mmu-miR-466f
- mmu-miR-466i-5p
- mmu-miR-466k
- mmu-miR-466l-5p
- mmu-miR-675-5p
